normal mitochondrial ribosome assembly
Schizosaccharomyces pombe, PomBase single-locus phenotype annotations

A cellular process phenotype observed in the vegetative growth phase of the life cycle in which mitochondrial ribosome assembly is normal (i.e. indistinguishable from wild type).

Identifier: FYPO:0008315
Parent terms: is a normal protein complex assembly during vegetative growth

Genes whose perturbation gives this phenotype (1):
- ppr10 (protein Ppr10): ppr10delta (deletion, Other) PMID:34119521
